# reticular dysgenesis

Organism: Homo sapiens
Source: Harmonizome dataset DISEASES Text-mining Gene-Disease Association Evidence Scores
Set type: disease
Association: gene-disease associations from automated text-mining of biomedical literature
Measurement: association by text-mining

A severe combined immunodeficiency that is the most severe form of SCID and is caused by mutations in the gene encoding mitochondrial adenylate kinase 2. It is characterized by congenital agranulocytosis, lymphopenia, and lymphoid and thymic hypoplasia with absent cellular and humoral immunity functions. (Human Disease Ontology, DOID_0060020)

Genes (17):
- AK2 (adenylate kinase 2)
- AK7 (adenylate kinase 7)
- GFI1B (growth factor independent 1B transcriptional repressor)
- AK1 (adenylate kinase 1)
- NME4 (NME/NM23 nucleoside diphosphate kinase 4)
- GFI1 (growth factor independent 1 transcriptional repressor)
- AGPS (alkylglycerone phosphate synthase)
- CKMT2 (creatine kinase, mitochondrial 2)
- IL2RG (interleukin 2 receptor subunit gamma)
- ADA (adenosine deaminase)
- JAK3 (Janus kinase 3)
- XBP1 (X-box binding protein 1)
- AIRE (autoimmune regulator)
- IL2 (interleukin 2)
- CD40LG (CD40 ligand)
- CD5 (CD5 molecule)
- FOXP3 (forkhead box P3)
